# 2 iron, 2 sulfur cluster binding

Organism: Escherichia coli K-12
Source: Gene Ontology annotations
Aspect: molecular function
Evidence codes: IBA biological aspect of ancestor; IDA direct assay; IEA electronic annotation; IMP mutant phenotype; ISA sequence alignment; ISS sequence or structural similarity

Binding to a 2 iron, 2 sulfur (2Fe-2S) cluster; this cluster consists of two iron atoms, with two inorganic sulfur atoms found between the irons and acting as bridging ligands.

Genes annotated directly (24):
- bfd (bacterioferritin-associated ferredoxin): enables, IDA PMID:8639572; IDA PMID:8954950; IBA
- bioB (biotin synthase): enables, IDA PMID:14967041; IBA
- erpA (iron-sulfur cluster insertion protein ErpA): enables, IDA PMID:17698959; IBA; IEA
- fdx (reduced ferredoxin): enables, IDA PMID:4375562; IEA
- fhuF (ferric-siderophore reductase FhuF): enables, IDA PMID:9990318; IEA
- frdB (fumarate reductase): enables, IDA PMID:10373108; IEA
- grxD (glutaredoxin 4): enables, IDA PMID:19505088
- hcaC (putative 3-phenylpropionate/cinnamate dioxygenase ferredoxin subunit): enables, IDA PMID:18286376; IEA; IBA; ISA PMID:18286376
- hcr (NADH oxidoreductase): enables, IDA PMID:10651802
- ibaG (acid stress protein IbaG): enables, IDA PMID:27951647
- iscA (iron-sulfur cluster insertion protein IscA): enables, IDA PMID:11319236; IBA; IEA
- iscU (scaffold protein for): enables, IDA PMID:15153099; IBA
- nirB (nitrite reductase (NADH) large subunit): enables, IDA PMID:6297458
- nuoE (NADH:quinone oxidoreductase subunit E): enables, IMP PMID:28509551; IEA; ISS PMID:9593861
- nuoG (NADH:quinone oxidoreductase subunit G): enables, IDA PMID:17640900
- paaE (phenylacetyl-CoA 1,2-epoxidase, reductase subunit): enables, IDA PMID:21247899; IEA; IBA
- paoA (aldehyde dehydrogenase, Fe-S subunit): enables, IDA PMID:19368556; IEA; IBA
- prpD (2-methylcitrate dehydratase): enables, IDA PMID:11782506; IEA
- sdhB (succinate:quinone oxidoreductase,): enables, IMP PMID:1312028
- soxR (DNA-binding transcriptional dual regulator SoxR): enables, IDA PMID:9030573; IEA
- sufA (iron-sulfur cluster insertion protein SufA): enables, IDA PMID:19366265; IBA; IEA
- sufB (Fe-S cluster scaffold complex subunit SufB): enables, IDA PMID:25485887
- yeaW (carnitine monooxygenase subunit YeaW): enables, IDA PMID:18286376; IEA
- yfaE (ferredoxin-like diferric-tyrosyl radical cofactor maintenance protein YfaE): enables, IDA PMID:17880186; IEA

Genes annotated directly: enables, IEA (6):
- iscS (cysteine desulfurase IscS)
- ilvD (dihydroxy-acid dehydratase)
- yeaX (carnitine monooxygenase subunit YeaX)
- hcaE (putative 3-phenylpropionate/cinnamate dioxygenase subunit alpha)
- ycbX (6-N-hydroxylaminopurine resistance protein)
- nirD (nitrite reductase (NADH) small subunit)

Complexes and other annotated entities (2):
- IscA complex: enables, IDA PMID:11319236
- sufA complex: enables, IDA PMID:19366265

Identifier: GO:0051537
Synonyms: 2 Fe 2 S cluster binding; 2 iron, 2 sulphur cluster binding; 2Fe-2S cluster binding; diiron disulfide cluster binding; diiron disulphide cluster binding; iron-sulfur cluster 2Fe-2S binding
Parent terms: is a iron-sulfur cluster binding
